Organism: Mus musculus
Source: MSigDB 2026.2.Mm, Mammalian Phenotype Ontology

Members (9):
- Zfp451 (zinc finger protein 451)
- Prodh2 (proline dehydrogenase (oxidase) 2)
- Cpa1 (carboxypeptidase A1, pancreatic)
- Hnf1a (HNF1 homeobox A)
- Rgn (regucalcin)
- BC004004 (cDNA sequence BC004004)
- Col1a1 (collagen, type I, alpha 1)
- Clcn5 (chloride channel, voltage-sensitive 5)
- Mc4r (melanocortin 4 receptor)

Gene set: MP_ABNORMAL_HYDROXYPROLINE_LEVEL
anomaly in the amount of hydroxyproline, a proline derivative that is proline substituted by at least one hydroxy group; hydroxyproline is non-proteinogenic alpha-amino acid that is a major component of collagen and plays a key role in the stability of the collagen triple helix
Exact source: MP:0030677
